Phenotype: increased bone marrow cell number
Species: Mus musculus
Database: Mouse Genome Informatics, Mammalian Phenotype annotations of single-gene genotypes
Description: increased number of cells that make up the core cavities of bones when compared to the normal state
Identifier: MP:0000321
Synonyms: bone marrow hypercellularity; hypercellular bone marrow; increased bone marrow cellularity
Parent terms: is a abnormal bone marrow cell number

Genes whose perturbation gives this phenotype (50):
- Cdkn2c (cyclin dependent kinase inhibitor 2C): Cdkn2c<tm1Yxi>/Cdkn2c<tm1Yxi> PMID:9744866
- Prkdc (protein kinase, DNA activated, catalytic polypeptide): Prkdc<hanky>/Prkdc<hanky>
- Gnrh1 (gonadotropin releasing hormone 1): Gnrh1<hpg>/Gnrh1<hpg> PMID:8046347
- Relb (Relb proto-oncogene, NFKB subunit): Relb<tm1Brv>/Relb<tm1Brv> PMID:7834753
- Hbb (hemoglobin beta chain complex): Hbb<tm1Tow>/Hbb<+> PMID:7568113
- Esr2 (estrogen receptor 2 (beta)): Esr2<tm1Unc>/Esr2<tm1Unc> PMID:12740446
- Spi1 (Spi-1 proto-oncogene): Spi1<tm1Kast>/Spi1<+> PMID:23395001; Spi1<tm4.1Dgt>/Spi1<tm4.1Dgt> PMID:23395001
- Zfand2b (zinc finger, AN1 type domain 2B): Zfand2b<tm1Otin>/Zfand2b<tm1Otin> PMID:26692333
- Cebpb (CCAAT/enhancer binding protein beta): Cebpb<tm1Vpo>/Cebpb<tm1Vpo> PMID:7744000
- Spp1 (secreted phosphoprotein 1): Spp1<tm1Rit>/Spp1<tm1Rit> PMID:15845900
- Nfkbia (nuclear factor of kappa light polypeptide gene enhancer in B cells inhibitor, alpha): Nfkbia<tm1.1Kbp>/Nfkbia<tm1.1Kbp> PMID:15845452
- Asxl1 (ASXL transcriptional regulator 1): Asxl1<tm1.1Mjxu>/Asxl1<tm1.1Mjxu> PMID:24255920
- Rbl1 (RB transcriptional corepressor like 1): Rbl1<tm1Mru>/Rbl1<tm1Mru> PMID:9819431
- Sh2b3 (SH2B adaptor protein 3): Sh2b3<tm1Paw>/Sh2b3<tm1Paw> PMID:15705783
- Sipa1 (signal-induced proliferation associated gene 1): Sipa1<tm1Nm>/Sipa1<tm1Nm> PMID:12892713
- Jam3 (junction adhesion molecule 3): Jam3<tm1Lex>/Jam3<tm1Lex> PMID:19109565
- Jam2 (junction adhesion molecule 2): Jam2<tm1.2Rha>/Jam2<tm1.2Rha> PMID:21868569
- Irf8 (interferon regulatory factor 8): Irf8<tm1Hor>/Irf8<tm1Hor> PMID:8861914
- Lcn2 (lipocalin 2): Lcn2<tm1Mrgr>/Lcn2<tm1Mrgr> PMID:21507940
- Egr1 (early growth response 1): Egr1<tm1Jmi>/Egr1<tm1Jmi> PMID:17420284
- Alo2: Alo2/Alo2 PMID:15854131; Alo2/Alo2<+> PMID:15854131
- Alo1: Alo1/Alo1<+> PMID:15854131; Alo1/Alo1 PMID:15854131
- Npm1 (nucleophosmin 1): Npm1<tm1Ppp>/Npm1<+> PMID:16007073
- Itgb2 (integrin beta 2): Itgb2<tm2Bay>/Itgb2<tm2Bay> PMID:9653089
- Cd47 (CD47 antigen (Rh-related antigen, integrin-associated signal transducer)): Cd47<tm1Fpl>/Cd47<tm1Fpl> PMID:11986200
- Babam1 (BRISC and BRCA1 A complex member 1): Babam1<Gt(IST11207B9)Tigm>/Babam1<Gt(IST11207B9)Tigm> PMID:25636339
- Cnn2 (calponin 2): Cnn2<tm1.2Jin>/Cnn2<tm1.2Jin> PMID:18617524
- Dpp3 (dipeptidylpeptidase 3): Dpp3<tm1d(EUCOMM)Hmgu>/Dpp3<tm1d(EUCOMM)Hmgu> PMID:31295380
- Diaph1 (diaphanous related formin 1): Diaph1<tm1Asal>/Diaph1<tm1Asal> PMID:17699759; Diaph1<tm1Asal>/Diaph1<+> PMID:17699759
- Tet2 (tet methylcytosine dioxygenase 2): Tet2<tm1.2Rao>/Tet2<tm1.2Rao> PMID:21873190; Tet2<tm1.1Mjxu>/Tet2<tm1.1Mjxu> PMID:21803851
- Lig1 (ligase I, DNA, ATP-dependent): Lig1<tm1Dwm>/Lig1<tm1Dwm> PMID:11896201
- Ccne1 (cyclin E1): Ccne1<tm1Clur>/Ccne1<tm1Clur> PMID:18559482
- Htr3a (5-hydroxytryptamine (serotonin) receptor 3A): Htr3a<tm1Ckn>/Htr3a<tm1Ckn> PMID:15201326
- Cebpe (CCAAT/enhancer binding protein epsilon): Cebpe<tm1Kgx>/Cebpe<tm1Kgx> PMID:9371821
- Flt3 (FMS-like tyrosine kinase 3): Flt3<tm2.1Dosm>/Flt3<+> PMID:24255108; Flt3<tm1.1Dosm>/Flt3<+> PMID:24255108
- Myb (Myb proto-oncogene, transcription factor): Myb<M303V>/Myb<M303V> PMID:15691758
- Cyp19a1 (cytochrome P450, family 19, subfamily a, polypeptide 1): Cyp19a1<tm1Esi>/Cyp19a1<tm1Esi> PMID:15314222
- Tomm5 (translocase of outer mitochondrial membrane 5): Tomm5<Gt(OST44663)Lex>/Tomm5<Gt(OST44663)Lex> PMID:22688586
- Dcc (DCC netrin 1 receptor): Dcc<Tg(H2-Kb-Jak2*V617F)1Shmd>/Dcc<+> PMID:18033315
- Uros (uroporphyrinogen III synthase): Uros<tm1Cged>/Uros<tm1Cged> PMID:16314073
- Clspn (claspin): Clspn<tm1(KOMP)Vlcg>/Clspn<+> PMID:36240068
- Mir146 (microRNA 146): Mir146<tm1.1Bal>/Mir146<tm1.1Bal> PMID:21576471
- Ociad1 (OCIA domain containing 1): Ociad1<tm1.1Msin>/Ociad1<tm1.1Msin> PMID:30952670
- Spta1 (spectrin alpha, erythrocytic 1): Spta1<sph-2Bc>/Spta1<sph-2Bc> PMID:6841965; Spta1<sph-ha>/Spta1<sph-ha> PMID:7059672; Spta1<sph>/Spta1<sph> PMID:7059672
- Samd9l (sterile alpha motif domain containing 9-like): Samd9l<tm1Homy>/Samd9l<tm1Homy> PMID:24029230; Samd9l<tm1Homy>/Samd9l<+> PMID:24029230
- Sharpin (SHANK-associated RH domain interacting protein): Sharpin<cpdm>/Sharpin<cpdm> PMID:8362989
- Smap1 (small ArfGAP 1): Smap1<tm1.1Sata>/Smap1<tm1.1Sata> PMID:23434593
- Csf3r (colony stimulating factor 3 receptor): Csf3r<tm1Eur>/Csf3r<tm1Eur> PMID:9639496; Csf3r<tm4(Epor)Link>/Csf3r<tm4(Epor)Link> PMID:12387736
- Crebbp (CREB binding protein): Crebbp<tm1Dli>/Crebbp<+> PMID:22198154
- Mpzl3 (myelin protein zero-like 3): Mpzl3<rc>/Mpzl3<rc> PMID:15482472
